NEK6 IDG kinase ARCHS4 coexpression
Homo sapiens, Enrichr library ARCHS4 IDG Coexp

Set type: genes whose expression correlates most with the named gene across public RNA-seq samples
Resource: http://amp.pharm.mssm.edu/archs4

Genes (299):
TTYH3, SUPT6H, GM2A, NIBAN2, TNFRSF8, MKNK2, PXDC1, AP1B1, HNRNPUL2-BSCL2, RAB31, ENG, CD80, TFEB, OS9, NPC2, HMGXB3, CCL22, NDST1, INPPL1, TPCN1, CD40, LACC1, LIMK1, GSDME, PPIF,
CMKLR1, CDKN1A, VSIG4, TGFB1, ACP5, FERMT3, FUCA1, ITGB5, PACSIN2, PRAG1, ABCC1, KHNYN, MRC2, HDLBP, HLA-DRB1, APH1A, CD86, TNS3, SEC16A, IGF2R, CTSA, ABCD1, ANGPTL6, FCGR2B, LASP1,
KCNK13, DCSTAMP, SLC49A3, MYO1E, TRAM2, CHMP4B, IL4I1, SLC7A11, MGAT1, TNFRSF10B, NINJ1, RHOC, CTSD, MYH9, GNS, PLXND1, PFKL, KCNN4, VIM, PKM, LIPA, UBE2Z, GPNMB, RAB35, FLNA,
BLTP2, LAPTM5, KIAA0930, SRC, SDF4, TRPV2, EHD1, DAP, TNFRSF14, ARHGEF2, ANXA11, SLC15A3, RPS6KA1, ANKRD52, ADCY3, HEG1, FPR3, DRAM1, NFKB1, MRC1, WDR81, TSPAN33, ARAP1, RAB20, KCNJ5-AS1,
ABHD12, SEMA7A, PLD3, TRIM25, LRP1, LHFPL2, PDXK, CAPZB, EHD4, ARHGDIA, RFTN1, SPHK1, WDR1, MGLL, TPD52L2, FAM20C, RAB5C, TREM2, PLEKHO2, PPP1R18, TMEM214, RNH1, GRINA, TOM1, SLC37A2,
AGPAT3, MSN, EMILIN2, CORO1C, TLN1, SREBF2, MOGS, FCER2, CTSB, SLC16A3, FLII, UBTD1, CCR1, CEBPB, DAGLA, TRAF3, CHST11, VAC14, IFNGR2, RRBP1, ITGAM, TICAM1, VPS37C, LAMP1, CCL17,
CD274, SCYL1, PGD, CSF1R, METRNL, FLVCR2, NCKAP1L, PNPLA6, GRN, MAPKAPK2, LILRB1, GPR15, ADPRH, CTSH, RAPGEF1, CREG1, ICAM1, APLP2, CTSL, MYO1C, ARHGAP31, FNBP1, ARHGAP10, HIC1, ZDHHC5,
SDC2, NRROS, STAB1, SQOR, NPL, HTT, CH507-9B2.1, CD68, TGOLN2, EBI3, NAGA, MMP19, PRKCD, TPP1, PLXNB2, NACC1, PTTG1IP, IFI30, NAGLU, CCR5, SEPTIN9, P4HB, SYNGR2, PIK3AP1, LGALS1,
RAB7B, TRIO, IRF4, TMEM51, SLC43A3, CYP27A1, ANKRD33B, SLC39A7, ACP2, TFE3, SLCO2B1, FTL, NCEH1, TRPM2, CD70, PPAN-P2RY11, TNFSF9, PLBD2, PLEKHM2, OGFR, CSF1, CD163, CLCN7, MS4A4A, PPP1R9B,
AHRR, SIRPA, TIMP2, SEC61A1, FKBP15, FURIN, ATF5, COPG1, HMOX1, MMP14, GRB2, SLAMF8, CYFIP1, ZFAND3, CORO1B, CAPG, WDFY4, PLEK, PLAUR, NUCB1, HM13, TGFBI, PSAP, SQSTM1, FCGRT,
TRAF1, LGMN, MGAT5, CYBB, SZRD1, GAA, ISY1-RAB43, MAPKAP1, C1QC, DOT1L, RGL1, TSPAN4, IRF5, ZYX, GCSAM, CTSZ, ATP13A3, ANXA6, PPARD, SNX8, ADAM9, GNA12, TBC1D2, PLA2G7, PIK3R5,
SLC36A1, CD276, PTPN1, BAX, MSC, C1QA, LILRB4, MAN2B1, SIGLEC9, NFKBIE, PIK3R6, TBC1D9B, CALR, LMNA, PI4K2A, HEXB, GNAI2, TPM4, GPR68, GPX1, INSIG1, TNIP1, NCOR2, NFKB2
